Organism: Homo sapiens
Source: Enrichr library DepMap WG CRISPR Screens Broad CellLines 2019
Set type: genes whose CRISPR knockout reduces the fitness of a cancer cell line
Resource: https://depmap.org/

Genes (382):
ACBD5 ACTN4 ACTR5 ADAM11 ADAT3 ADGRG7 AHRR ALG8 ALX3 ANKRD11 ANKRD31 ANXA11 AP1G2 AP1S1 ARF6 ARHGAP27 ARHGEF40 ARID2 ARID3A ARPC2 ASH1L ASPM ASPRV1 ATF7IP2 ATIC
ATP5F1A ATP5PB AUTS2 B4GALT3 BBS1 BCAN BLM BPTF BRAT1 C11orf68 C11orf87 C16orf54 C22orf15 C22orf46P C3orf38 CARS2 CCDC106 CCDC125 CCNB1IP1 CCP110 CD1D CD2BP2 CD33 CDC50A CDH15
CDH26 CDK13 CDK2AP2 CDYL CENPP CEP135 CEP250 CHLSN CHTF18 CIZ1 CKS1B CLTB CLUH CMTM6 COMMD10 COMMD5 COQ8A COX11 COX6A2 COX6B1 CPAMD8 CR1L CSH2 CTXN1 CUL7
CXCL17 CYP2U1 DAXX DAZAP1 DDA1 DDRGK1 DDX19B DHX29 DIAPH1 DIDO1 DLG5 DNAJC10 DNM1 DOCK6 DOLPP1 DPF2 DPM1 DPPA2 DPPA5 DUS1L DVL1 DYNC1LI2 EAPP EEF1AKMT3 EFHC1
EFNA3 EGLN1 EIF3K ELL3 ELMO2 ELMOD3 EPC1 ERBB2 EXT2 FABP12 FADS2 FAM76B FANCI FANCM FCRL3 FGD5 FGFBP3 FILIP1L FKBP4 FKBP8 FLYWCH2 FOXC2 FOXF2 FOXM1 FOXN4
FRG1 FRZB FTCD FTH1 GABPB1 GABPB2 GANAB GATAD2A GFPT2 GLRX3 GLYATL3 GOLGA6D GOLGA8N GPBP1 GPI GPR150 GPR179 GRIA4 GTF3C3 H1-8 H2AC7 H2BC10 H4C13 HEATR3 HELZ
HNRNPA1L2 HNRNPA2B1 HOMER3 HTR1B IBA57 IGF2BP2 IHO1 ILK INO80B INTS12 IRS2 ITGAV JUN KDM5A KICS2 KIF15 KIF20B KIF22 KLHL21 KMT5A KRTAP10-11 KRTAP19-3 KRTAP21-1 KRTAP5-9 LAMC2
LASP1 LENG1 LIN54 LIPM LMNA LMNB1 LSMEM2 LTB4R LYPD2 LYPD3 MAP3K11 MAP3K13 MAPK1IP1L MARK2 MDM2 MEA1 MED25 METTL21C MICOS13 MMP25 MPP3 MS4A6A MSI2 MSRB1 MT2A
MTG1 MTRNR2L1 MXRA7 MZF1 NCOA4 NDST1 NDUFA5 NDUFS1 NEDD9 NGFR NLRP13 NME9 NPM3 NRBF2 NSD1 NUFIP1 OAS2 OLFML2A OPA1 OR1E2 OR4D9 OR4N2 OR51M1 OR6C6 OST4
OTOS OVGP1 PABIR1 PAGR1 PAICS PAQR4 PARP1 PARP10 PASK PAXIP1 PBRM1 PCBP4 PCDHA3 PDE6B PGBD2 PGM5 PHC1 PHGDH PI4KB PIGH PIGO PIGV PIGX PIK3CG PITPNM1
PLAGL2 PLEKHN1 PLTP PMM1 POC1A POGLUT2 POLQ POLR1G POTEI POTEM PPP1CC PPP1R13L PPP2R2A PPP2R5B PRCC PRDX1 PRDX2 PRKAR1A PROCA1 PRODH PRR3 PRR7 PRSS12 PSME2 PSRC1
PTCD1 PTMA PTRH1 PXMP2 PYGO2 QRICH1 RAD51B RAVER1 RBFA RBM34 RC3H1 RGS12 RHBDF1 RHEB RMI2 RNF185 RPL13A RPL22L1 RPS6KL1 RRAGC RREB1 RTBDN RTN4RL1 RYR1 SERF2
SET SIMC1 SLBP SLC19A3 SLC25A42 SLC29A4 SMAD6 SMARCC1 SNRPB2 SOX10 SOX8 SOX9 SP3 SPACA1 SPACA7 SPRR2G SPTSSA SRGN SRI SRXN1 SSB SSNA1 STUB1 SUCO SV2A
TAF1A TAS1R2 TBC1D16 TBC1D29P TBL1XR1 TCTN2 TENT4A TESK1 TGFBRAP1 THEMIS2 THUMPD1 TMED5 TMEM165 TMEM223 TMEM230 TMEM33 TOMM20L TOMM70 TPGS1 TRHDE TRIM37 TRIT1 TRMT61A TRNP1 TTLL5
TUFM TWIST1 TXNDC17 TYMS UBE2C UBE3D UBN1 UCHL5 VENTX VPS72 VTA1 VTI1B WDR54 WDR59 WDR83 WDR89 WWTR1 XRCC4 XYLT2 ZBTB5 ZCCHC10 ZNF283 ZNF33B ZNF396 ZNF593
ZNF609 ZNF622 ZNF623 ZNF629 ZNF785 ZP3 ZSCAN18

Gene list: KS-1 [Human Krukenberg tumour]
